Organism: Rattus norvegicus
Source: Gene Ontology annotations
Aspect: biological process
Evidence codes: IEP expression pattern

Genes annotated directly (7):
- Cd40 (CD40 molecule): involved in, IEP PMID:16716410
- Cd40lg (CD40 ligand): involved in, IEP PMID:16716410
- Egfr (epidermal growth factor receptor): involved in, IEP PMID:21185268
- Hp (haptoglobin): involved in, IEP PMID:12769818
- mt-Cytb (cytochrome b, mitochondrial): involved in, IEP PMID:7508436
- Rela (RELA proto-oncogene, NF-kB subunit): involved in, IEP PMID:18183619
- Sds (serine dehydratase): involved in, IEP PMID:17761010

GO term: response to cobalamin
Any process that results in a change in state or activity of a cell or an organism (in terms of movement, secretion, enzyme production, gene expression, etc.) as a result of a cobalamin (vitamin B12) stimulus.
Identifier: GO:0033590
Synonyms: response to vitamin B12
Parent terms: is a response to vitamin; is a response to nitrogen compound; is a response to oxygen-containing compound
